Organism: Homo sapiens
Source: MSigDB 2026.2.Hs, GO biological process

Members (36):
MAP3K13, LHX1, SIX1, HOXB7, SHOX2, SIX4, SOX9, LRRK2, BCL11A, ABL1, MDK, RTN4, CTNND1, BTBD7, HGF, MAGED1, TGFB1, LGR4, CTNNB1, SOX8, SMO, BMP4, TNF, GDNF, SIRT6,
PDGFA, FGF2, VEGFA, SIX2, FGFR2, AGT, AGTR2, GREM1, NOG, SULF1, TACSTD2

Set: GOBP_REGULATION_OF_MORPHOGENESIS_OF_A_BRANCHING_STRUCTURE
regulation of morphogenesis of a branching structure
Exact source: GO:0060688
